U4atac snRNA binding
Rattus norvegicus, Gene Ontology annotations

Binding to a U4atac small nuclear RNA (U4atac snRNA).

Identifier: GO:0030622
Parent terms: is a snRNA binding
Aspect: molecular function
Evidence codes: IEA electronic annotation; ISO sequence orthology; ISS sequence or structural similarity

Genes annotated directly (3):
- Prpf31 (pre-mRNA processing factor 31): enables, IEA; ISO
- Snu13 (small nuclear ribonucleoprotein 13): enables, ISS; ISO
- Gemin5 (gem (nuclear organelle) associated protein 5): enables, IEA; ISO

Genes annotated directly: enables, IEA (17):
LOC120094020 LOC120094525 LOC120094945 LOC120095465 LOC120096835 LOC120097274 LOC120097275 LOC120097629 LOC120098406 LOC120099526 LOC120099527 LOC120101367 LOC120101369 LOC120102096 LOC120102097 LOC120103354 Rnu6atac
